# campomelic dysplasia

Organism: Homo sapiens
Source: Harmonizome dataset DISEASES Text-mining Gene-Disease Association Evidence Scores
Set type: disease
Association: gene-disease associations from automated text-mining of biomedical literature
Measurement: association by text-mining

An osteochondrodysplasia that has_material_basis_in a mutation in chromosome 17 which results_in bowing in the located_in tibia or located_in femur. (Human Disease Ontology, DOID_0050463)

Genes (51):
SOX9, SRY, COL2A1, SOX8, COL11A2P1, WWP2, COL9A2, COL11A2, SOX14, SOX5, SOX10, SOX6, TBX18, SOX21, DCAF7, MIA, LOC102724852, TBX4, GATA4, NR0B1, DYRK1B, COL9A3, COL9A1, RUNX2, ZFX,
ACAN, ZFY, ETV5, COL10A1, MATN1, SOX11, SOX17, NR5A1, SOX4, MED12, COL1A1, KCNJ2, TK1, DYRK1A, CALM3, CALM2, MIR145, CALM1, HSD17B1P1, FOXL2, BCR, TES, HSD3B1, PRKAR1A, WT1,
HSPA4
